# Portal hypertension

Organism: Homo sapiens
Source: Enrichr library Rare Diseases GeneRIF ARCHS4 Predictions
Set type: genes associated with a disease
Resource: https://www.ncbi.nlm.nih.gov/gene/about-generif

Genes (200):
SLC66A2, SQOR, C1R, STOM, FCGRT, RP5-966M1.6, ADH1A, F11, C1QC, IGF2R, NR1H4, CYP4A11, GNAI2, PLEKHO2, C1RL, EHD4, CTDSP1, ADH1B, C8A, TAOK2, ORM1, SELENOP, C4B, TMBIM1, ACSM5,
APOC1, HAO1, NDST1, SERPINA1, PXDC1, ISY1-RAB43, CTSA, CHPF2, TMEM127, WDR1, OAF, ANGPTL3, TGOLN2, H6PD, IL13RA1, AFM, MMP14, PPP1R12C, CYP27A1, MTND4P20, SLC15A3, INF2, EHD1, CD81, C4BPA,
LASP1, TCIRG1, PAH, C9, PLG, CHMP4B, ABCD1, SBNO2, TEP1, TMEM176A, ZYX, NAGLU, DNM2, ENG, RXRA, FAM20C, PLXNB2, OTC, TNFRSF14, APOC4-APOC2, CEBPB, MAP3K11, AOX1, SIRPA, CFH,
ARHGEF11, EPAS1, HGD, METRNL, C8B, ECE1, NR1I2, LRP1, CFB, KHNYN, GAA, HPR, ITIH1, TNS3, CTSZ, RRAS, C6, ARAP1, TNFRSF1B, HSD17B6, MINK1, DPYS, FURIN, PECAM1, MAT1A,
TDO2, TOM1, MYO9B, C3, KNG1, SECTM1, SDF4, OGFR, SLC2A2, TFE3, STAT3, TGFBR2, PPP1R18, MAN2B2, SEC16B, ANPEP, PLXND1, MGAT4B, SLC22A1, ZSWIM8, SLCO2B1, STAT6, ANXA11, NINJ1, PROC,
RAPGEF1, ARG1, CPB2, PLEKHM2, MAPKAPK2, RELB, TNFRSF1A, GRN, CTSD, HPX, CYP2C9, CD68, CTSB, TBC1D2B, LAMB2, ACSL1, TNIP1, CYP2C8, LRP10, ITIH4, PPARD, MGAT1, GRINA, GLYCTK, ARHGEF10L,
SERPING1, C2, ANO6, MAN2B1, LAMP1, TLN1, C4A, NID1, APOA5, STK40, BCL3, SLC38A10, CD93, EHBP1L1, UGT1A4, SLC12A4, ZC3H12A, NUCB1, MYH9, VNN1, MVP, ARHGAP31, TPCN1, FOSL2, EPHX1,
RRBP1, TGFB1, SLCO1B1, GNS, RAB5C, MOB3C, C1S, TPP1, CYP2E1, HP, VASP, AGXT, UGT2B7, TSPAN4, ZDHHC5, CEBPD, ORM2, WDR81, PNPLA6, SNX9, FGA, SPSB1, TYMP, GAK, PSAP
